Junctophilins (JPH)
Homo sapiens, HGNC gene groups

Junctophilins (JPHs) are members of a junctional membrane complex protein family important for the physical approximation of plasmalemmal and sarcoplasmic/endoplasmic reticulum membranes. As such, JPHs facilitate signal transduction in excitable cells between plasmalemmal voltage-gated calcium channels and intracellular calcium release channels. References: PMID:26374336, PMID:19318539, PMID:18607668.

Identifier: HGNC group 1601

Members (4):
- JPH1 (junctophilin 1)
- JPH2 (junctophilin 2)
- JPH3 (junctophilin 3)
- JPH4 (junctophilin 4)
